Transcription factor: FOXN1 (forkhead box N1)
Species: Homo sapiens
Database: ChEA3, Enrichr query co-occurrence library
Content: the 300 genes that most often appear with the factor in gene lists submitted for enrichment analysis

Co-occurring genes (298):
TINAGL1, CSTB, AURKB, LOXL2, FOS, CXCL10, GRHL3, CPA4, REXO2, PKP1, LY6D, FGFR2, EGR1, CELSR1, OVOL1, WNT4, GATA3, TNC, C1QTNF1, KRT16, PTP4A3, KRT5, FGFR1, BHLHE40, KRT19,
FABP5P1, DLX3, DSP, EHF, HOOK1, KRT15, ZNF750, TRIM29, ALDH3A1, DLEC1, PLPPR3, KRT80, S100A9, FGFBP1, KRT17, ABCA12, KRT8, ADH7, HOOK2, KRT13, SERPINB8, GRHL1, PADI1, SLC6A2, GJB2,
FGFR3, SLURP1, NCOA3, MLF2, TMPRSS4, DSC3, RHOV, GJB4, SERPINB2, KRT23, LGALSL, TNS4, PTGS2, ATF3, KRT14, IL1RN, TGM1, EYA2, KLF4, MYB, FOXQ1, KRT7, ELF3, NECTIN4, EDN1,
S100A8, HR, IRF1, THBS1, ID1, KRT18, CLDN4, FN1, SPRR1A, NAV2, MELTF, LGALS12, SERPINE1, MRTFA, LYPD3, LAMB3, HSPB1, SYT8, RAPGEFL1, NOL6, FOSB, AQP3, ABLIM1, TACSTD2, SULT2B1,
EGR3, IRF6, CXCL12, MMP9, VSIG2, PPL, CYP1B1, CLCA2, POU2F3, GPNMB, EFNA2, WNT10A, LAD1, EPN3, GDF15, CCN2, JUNB, SGK1, FAT2, HOXC13, EPHA2, STAT4, CCR7, LAMC2, DAPL1,
GJB3, COL4A2, CYP1A1, GABRP, SERPINB5, CHD6, SLC7A11, PADI3, CHEK2, GGT6, CDKN1A, FZR1, CRABP2, TMEM40, SPINK5, DSC2, FOSL1, SOAT2, TGM3, S100A11P1, ANO1, ALOXE3, MREG, COL5A1, CCN1,
CASZ1, PXDN, DMKN, HPGD, MAF, ALDH3B2, SLC7A5, SLC2A1, EREG, KLK10, DDIT4, IGFBP3, EVPL, PGF, MSX2, FBLN2, ALOX12B, CD74, CXXC5, DST, KLF5, KRT1, BTG2, IGFBP2, MYH7B,
SEMA3F, FST, LCN2, MAFB, NPNT, SPON2, KRTDAP, CEBPA, PERP, NOL3, CLDN1, DDR2, ESR1, PAX9, PRDM1, GJB6, CACNA1A, ID3, BBOX1, S100A3, IVL, HSPB8, ZBTB7C, ASIC2, SBSN,
TRPM2, LIF, KRT6B, WNT7B, CREB3L1, GJA1, LTBP3, F2RL1, SERPINE2, TENT5B, ZFP36, KLK6, BARX2, EGR2, COL1A1, PAEP, GADD45B, TMPRSS11E, GAS6, MMP2, TIMP3, SCEL, SOCS3, CLIC3, ASCL2,
AKAP12, VDR, KRT75, CCL20, PPARG, LTF, CCL2, SULF1, TNNT2, CNTN1, HMGA2, KCNJ2, FOXA1, HAS2, NR4A1, MECOM, GJB5, DMTF1, LY6G6C, TMPRSS13, SPRR1B, TMEM184A, MKI67, HIC1, JUP,
BIRC5, FOXC1, C3, SH3RF2, NFATC2, CELSR2, EDN2, SACK1B, CPM, KRT6A, SNAI2, FMO4, PTGS1, LEF1, LPAR1, CDKN2B, CYP26B1, PRSS8, TMEM45B, CD83, LAMA4, COL17A1, RGS18, PRKCSH, RAB25,
PLEKHG6, MMP25, KRT4, NOTCH3, CD274, GPRC5A, KCNN3, SGK3, ZBTB16, CHAC1, DUSP2, THBD, PTPRZ1, CERS3, ANK1, TOP2A, KRT78, TNNI2, BMP2, PRNP, P2RY2, MMP13, IL20RB
